# RNF11

Organism: Homo sapiens
Source: Enrichr library BioPlex 2017
Set type: proteins that physically interact with the named protein or belong to its complex
Resource: http://bioplex.hms.harvard.edu/

Genes (12):
ACVR2A BMPR2 C1orf162 CSNK1G3 SDCBP SLC25A48 SOAT1 STX4 TNFRSF10B TNPO2 UBB VAMP3
